# D-aspartate transmembrane transport

Organism: Homo sapiens
Source: Gene Ontology annotations
Aspect: biological process
Evidence codes: IDA direct assay

The process in which D-aspartate, the D-enantiomer of the anion of (2R)-2-aminobutanedioic acid  is transported across a lipid bilayer, from one side of a membrane to the other, by means of some agent such as a transporter or pore.

Genes annotated directly (1):
- SLC1A1 (solute carrier family 1 member 1): involved in, IDA (occurs in plasma membrane) PMID:7914198

Further genes annotated to more specific terms (3):
SLC1A2, SLC1A3, NTSR1

Identifier: GO:0070777
Parent terms: is a aspartate transmembrane transport; is a D-amino acid transport
Child terms with annotated genes: D-aspartate import across plasma membrane (4)
